abnormal type I hypersensitivity reaction
Mus musculus, Mouse Genome Informatics, Mammalian Phenotype annotations of single-gene genotypes

anomaly in a reaction manifested by localized or generalized reaction that occurs immediately (minutes) after exposure to an antigen to which the person/animal was previously sensitized; it is IgE-mediated, and mast cell activation and degranulation are hallmarks

Identifier: MP:0002531
Synonyms: anaphylactic shock; anaphylaxis; immediate type hypersensitivity
Parent terms: is a abnormal hypersensitivity reaction; is a abnormal adaptive immunity; is a abnormal acute inflammation
Child terms with annotated genes: increased susceptibility to type I hypersensitivity reaction (40); decreased susceptibility to type I hypersensitivity reaction (36)

Genes whose perturbation gives this phenotype (8):
- Fcgr1 (Fc receptor, IgG, high affinity I): Fcgr1<tm1Jsv>/Fcgr1<tm1Jsv> PMID:11911824
- Fcgr3 (Fc receptor, IgG, low affinity III): Fcgr3<tm1Jsv>/Fcgr3<tm1Jsv> PMID:11911824
- Il13 (interleukin 13): Il13<tm2Anjm>/Il13<tm2Anjm> PMID:10861042
- Ltc4s (leukotriene C4 synthase): Ltc4s<tm1Blam>/Ltc4s<tm1Blam> PMID:11319240
- Mcemp1 (mast cell expressed membrane protein 1): Mcemp1<em1Jngj>/Mcemp1<em1Jngj> PMID:37041174
- Ormdl3 (ORM1-like 3 (S. cerevisiae)): Ormdl3<em1Pdra>/Ormdl3<em1Pdra> PMID:33643282
- Tbxa2r (thromboxane A2 receptor): Tbxa2r<tm1Sna>/Tbxa2r<tm1Sna> PMID:12778172
- Vamp8 (vesicle-associated membrane protein 8): Vamp8<tm1Hong>/Vamp8<tm1Hong> PMID:18203950

Further genes annotated to more specific terms (71):
Ccrl2, Cish, Ppia, Fcer1g, Cd276, Ptgdr, Ccr2, Stard7, Gab2, Rab44, Orai1, Adora2b, Ptprc, Mme, Alox5, Trpm4, Suv39h1, Cd81, Tnfrsf1a, Rgs3, Cpa3, Cyth2, Gna11, Ltb4r2, Fcer1a,
Il25, Mir21a, Dusp1, Enpp3, Milr1, Tnfrsf4, Rhoh, Ptges, Ecm1, Serpinb3a, Stxbp2, Fyn, Ptger3, Pla2g3, Ms4a2, Exph5, Il4ra, Alox5ap, Ptafr, Kit, Ccr6, Cd300lf, Cysltr2, Ptgdr2, Ptgds,
Pla2g4a, Rgs13, Lta4h, Dusp10, Cd28, Ltb4r1, Vipr2, Lpar2, Pip5k1b, Fcer2a, Cysltr1, Lbp, Hpgds, Lilrb4a, Fcgr2b, Ticam1, C3ar1, Ptges2, Mfsd2b, Stim1, Ighg1
